Gene list: 16529784-Table5
Species: Homo sapiens
Database: Harmonizome dataset GeneSigDB Published Gene Signatures
Study: PMID:16529784
Link: http://genesigdb.org/genesigdb/signaturedetail.jsp?signatureId=16529784-Table5
Set type: PubMedID
Association: gene-PubMedID associations by PubMedID of publication reporting gene signature
Measurement: association by data aggregation

Genes (19):
ACKR3, IL1R2, FGG, PPARG, CXCL2, SOD2, CXCR4, HP, CCL2, FCGR2A, F3, TAP2, C4BPA, CXCL1, SLFN12, SIRPA, IL18, CD14, IL6
